# cytokine activity

Organism: Xenopus tropicalis
Source: Gene Ontology annotations
Aspect: molecular function
Evidence codes: IBA biological aspect of ancestor; IEA electronic annotation

The activity of a soluble extracellular gene product that interacts with a receptor to effect a change in the activity of the receptor to control the survival, growth, differentiation and effector function of tissues and cells.

Genes annotated directly (2):
- il12b (interleukin 12B): contributes to, IBA
- LOC100493914: contributes to, IBA

Genes annotated directly: enables, IEA (17):
csf1, flt3lg, ifnl3, ifnl3.4, il17bl, il17c, il17d, il18, LOC100329164, LOC100494099, LOC100496716, LOC101734074, LOC101734966, LOC116406767, LOC116409784, nampt, thpo

Genes annotated directly: enables, IEA; IBA (12):
- il10 (interleukin 10)
- csf3 (colony stimulating factor 3)
- mstn (myostatin, gene 1)
- il20 (interleukin 20)
- il11 (interleukin 11)
- il1b (interleukin 1 beta)
- lefty1 (left-right determination factor 1)
- lif (LIF, interleukin 6 family cytokine)
- ndp (norrin cystine knot growth factor NDP)
- il6 (interleukin 6)
- il16 (interleukin 16)
- LOC105946938 (interleukin-1 beta-like)

Genes annotated directly: enables, IBA (83):
- admp (anti-dorsalizing morphogenic protein)
- admp2 (antidorsalizing morphogenetic protein 2)
- bmp10 (bone morphogenetic protein 10)
- bmp2 (bone morphogenetic protein 2)
- bmp3 (bone morphogenetic protein 3)
- bmp4 (bone morphogenetic protein 4)
- bmp5 (bone morphogenetic protein 5)
- bmp6 (bone morphogenetic protein 6)
- bmp7 (bone morphogenetic protein 7, gene 1)
- bmp7.2 (bone morphogenetic protein 7, gene 2)
- bmp8 (bone morphogenetic protein 8 (osteogenic protein 2))
- cd40lg (CD40 ligand (TNF superfamily, member 5, hyper-IgM syndrome))
- clcf1 (cardiotrophin like cytokine factor 1)
- eda (ectodysplasin A)
- epo (erythropoietin)
- fam3a (FAM3 metabolism regulating signaling molecule A)
- fam3b (FAM3 metabolism regulating signaling molecule B)
- fam3d (FAM3 metabolism regulating signaling molecule D gene 1)
- faslg (Fas ligand)
- gdf1 (growth differentiation factor 1)
- gdf10 (growth differentiation factor 10)
- gdf11 (growth differentiation factor 11, gene 1)
- gdf15 (growth differentiation factor 15)
- gdf2 (growth differentiation factor 2)
- gdf5 (growth differentiation factor 5)
- gdf6 (growth differentiation factor 6)
- gdf7 (growth differentiation factor 7)
- gdf9 (growth differentiation factor 9)
- il22 (interleukin 22)
- inha (inhibin subunit alpha)
- inhba (inhibin subunit beta A)
- inhbb (inhibin subunit beta B)
- inhbc.2 (inhibin, beta C, gene 2)
- LOC116407635 (cardiotrophin-2-like)
- LOC116409495
- LOC493495 (wnt11 protein)
- lta (lymphotoxin alpha)
- ltb (lymphotoxin beta)
- mif (macrophage migration inhibitory factor)
- mstn.2 (myostatin, gene 2)
- nid1 (nidogen 1)
- nodal (nodal growth differentiation factor)
- nodal2 (nodal homolog 2)
- nodal3 (nodal homolog 3, gene 1)
- nodal3.2 (nodal homolog 3, gene 2)
- nodal3.4 (nodal homolog 3, gene 4)
- nodal5 (nodal homolog 5)
- nodal5.2 (nodal homolog 5, gene 2)
- nodal6 (nodal homolog 6)
- scg2 (secretogranin II)
- tgfb1 (transforming growth factor beta 1)
- tgfb2 (transforming growth factor beta 2)
- tnf (tumor necrosis factor)
- tnfsf10 (TNF superfamily member 10)
- tnfsf10l (tumor necrosis factor (ligand) superfamily, member 10 like)
- tnfsf11 (TNF superfamily member 11)
- tnfsf12 (TNF superfamily member 12)
- tnfsf13 (TNF superfamily member 13)
- tnfsf14 (TNF superfamily member 14)
- tnfsf15 (TNF superfamily member 15)
- wnt1 (Wnt family member 1)
- wnt10a (Wnt family member 10A)
- wnt10b (Wnt family member 10B)
- wnt11 (Wnt family member 11)
- wnt11b (wingless-type MMTV integration site family, member 11B)
- wnt16 (Wnt family member 16)
- wnt2 (Wnt family member 2)
- wnt2b (Wnt family member 2B)
- wnt3 (Wnt family member 3)
- wnt3a (Wnt family member 3A)
- wnt3al (proto-oncogene Wnt-3 like)
- wnt4 (Wnt family member 4)
- wnt5a (Wnt family member 5A)
- wnt5b (Wnt family member 5B)
- wnt6 (Wnt family member 6)
- wnt7a (Wnt family member 7A)
- wnt7b (Wnt family member 7B)
- wnt7c (wingless-type MMTV integration site family, member 7c)
- wnt8a (Wnt family member 8A)
- wnt8b (Wnt family member 8B)
- wnt9a (wingless-type MMTV integration site family member 9A)
- wnt9b (Wnt family member 9B)
- zmiz1 (zinc finger, MIZ-type containing 1)

Further genes annotated to more specific terms (28):
- ccl14 (C-C motif chemokine ligand 14)
- ccl19 (C-C motif chemokine 19)
- ccl20 (C-C motif chemokine ligand 20)
- ccl20.2 (C-C motif chemokine 20 gene 2)
- ccl20a (C-C motif chemokine 20)
- ccl25 (C-C motif chemokine ligand 25)
- ccl27 (C-C motif chemokine ligand 27)
- ccl28 (C-C motif chemokine ligand 28)
- ccl4 (C-C motif chemokine ligand 4)
- ccl5 (chemokine (C-C motif) ligand 5)
- cxcl10 (C-X-C motif chemokine ligand 10)
- cxcl11 (C-X-C motif chemokine ligand 11)
- cxcl12 (C-X-C motif chemokine ligand 12)
- cxcl13 (C-X-C motif chemokine ligand 13)
- cxcl14 (chemokine (C-X-C motif) ligand 14)
- cxcl16 (C-X-C motif chemokine ligand 16)
- cxcl2 (C-X-C motif chemokine ligand 2)
- cxcl8a (C-X-C motif chemokine ligand 8a gene 1)
- cxcl8a.2 (C-X-C motif chemokine ligand 8a gene 2)
- cxcl8b (C-X-C motif chemokine ligand 8b gene 1)
- cxcl8b.2 (C-X-C motif chemokine ligand 8b gene 2)
- cxcl9 (C-X-C motif chemokine ligand 9)
- LOC100490971 (C-C motif chemokine 21-like)
- LOC100491460 (growth-regulated alpha protein)
- LOC100493779 (C-C motif chemokine 4)
- LOC101733569 (eotaxin-like)
- LOC105946710 (C-C motif chemokine 4 homolog)
- xcl1 (X-C motif chemokibe ligand)

Identifier: GO:0005125
Parent terms: is a receptor ligand activity
Child terms with annotated genes: chemokine activity (28)
